Leo1 (Leo1, Paf1/RNA polymerase II complex component) (part 2 of 2)
Mus musculus, TFLink, small- and large-scale evidence

Targets, continued:
Jpt1, Slc25a22, Aqr, Kctd5, Mex3b, Rsrp1, Ssh2, Ccn4, Chchd5, Eif4g2, Susd6, Zc3h11a, Galr2, Cct4, Brsk2, Raly, Txndc12, Lrrc47, Ssh3, Lman2l, Noxo1, Unc119, Ciz1, Irak2, Msmo1,
Trpm7, Cd300c2, Gm21992, Pacsin2, Zfp950, Sdr16c5, Rexo2, Rpl3, Adamtsl4, Pard3, Exosc10, Phospho1, Pdlim7, Swsap1, Wdr5, Pitpnm1, Gskip, Bfar, Zfp617, Tvp23b, Zfp871, Atxn7l3b, Ankrd46, Mrps27, Pdp1,
Gpatch11, Ktn1, Mast2, Pacrgl, Epha2, Ubxn6, Stard7, Rnf44, Ppip5k2, Tmem44, Trmt2b, Eif3b, Prrc2b, Smcr8, Idh2, Brcc3, Idh3b, Acot9, Srm, Tnnt3, Map1lc3b, Mapk8ip1, Lat, Krit1, Yeats4,
Llgl2, Tlcd2, Dnmt3b, Akr1a1, Nefm, Spaca4, Gabpb2, Cnpy3, Setd5, Rbfox2, Zfp24, Mrps18b, Mrps9, Mri1, Zwilch, Ttc39c, Acd, Sf3a3, Dgat1, Tet2, 4930558K02Rik, Abcf3, Cep41, Unkl, Polr1a,
Uqcc1, Pcbd2, Tango2, Gypa, Kcnj6, Ptpn12, Tmem270, Per1, Actb, Yme1l1, Spaca6, Zfp609, Ttc41, Ranbp1, Acot8, Atp5f1e, Ndufa9, Sppl2a, Nit2, St6gal1, Stoml2, Ankrd37, Ip6k2, Rsbn1, Copa,
Azin2, Txlna, Marf1, Tbx3, Slco5a1, Ric1, Nkain4, Sinhcaf, Stag2, Foxred1, Dlg4, Kbtbd4, Nucks1, Scaf1, Nfatc3, Sacm1l, Exoc8, Slc35f5, Msi2, Unc13d, Dnajb2, Atg16l1, Vps35, Epb41l4a, Hsd17b8,
Clcc1, Smpd4, Hmga1, Zfp422, Rpusd4, Necab2, Zcwpw1, Rnf225, Dock9, Tdp2, Hhat, Ell3, Rpp14, Ly6c1, Ccnh, Eya3, Rasgrp2, Rmp64, Mrtfa, Rnf150, Rab21, Rbm47, Scai, Zfp668, Gsto2,
Usp49, Cmya5, Hnrnph1, Rsad1, Lsm11, Obi1, Zfp523, Cdh2, Dnajc9, Selenoh, Tex54, Natd1, Tubd1, Mrps10, Coa6, Npepl1, Morn3, Rnf167, Gramd2a, Antxr2, Galnt1, Rrp1b, Sptan1, Tgs1, Dpy19l1,
Zfp687, Dnajc5, Des, Ints5, Phb2, Rrh, Vps26c, Kank3, Amot, Spg11, Hps5, Sumf2, Arf4, Rilp, Pgk1, Mettl21a, Smarca4, Dhrs13, Cracr2b, Kif2a, Mef2c, Mtnd5, Tmf1, Jak2, Col7a1,
E2f3, Magohb, Gps1, Sharpin, Etv4, Nif3l1, Brwd1, Ndufs7, Ocel1, Katna1, Mapkapk2, Fam161a, Ankzf1, Gm20715, Dph7, Sh3bp4, Tor1aip1, Cibar1, H2bc7, Kdm4d, Gm10715, Tsn, Rigi, Lmod2, Raf1,
Zfp219, Acin1, Wtap, Atp13a3, Tbrg4, Miga2, Actg1, Bscl2, Ogdh, Qng1, Ehmt1, Dbndd2, Rex1bd, Runx3, Ssb, Supt16, Mlst8, Fat1, Mettl9, Col2a1, Diablo, Id1, Zfp740, Tmem9, Fbxl3,
Rpl7a, Tusc1, Slc61a1, Polg, Cenph, Uchl3, Epg5, Coxfa4l3, Vps53, Bola2, Naa15, Sorcs2, Hip1, Srrm3, Abr, Lnpep, Golga3, Memo1, Bcl2l1, Smim29, Zfp595, Ywhae, Trappc14, Ubr4, Gtpbp10,
Ppfibp1, Commd2, Unc13a, Ywhah, Chd2, Ssc4d, Ciart, Sun2, Trim47, Arl6ip1, Pkd2, Tesk1, Gpatch2, Lamc1, Ppfia3, Map2k7, Mef2d, Mrgprg, H4c1, Ctnna3, Atp5me, Ccnb2, Dner, Tmt1a, Brip1,
Gart, Ndufb2, Ppp2r2a, Hmcn1, Hdac1, Ccdc97, Ncoa2, Thap7, Naa20, Gm20390, Tnfaip3, Pcbp4, Ccdc66, Nsmaf, Gm20721, Ufl1, Mllt11, Crtam, Rfng, Stat6, Paxip1, Akirin2, Samhd1, Bcas3, Ap3m1,
Rnpc3, Mysm1, Cpox, Srsf10, Wdr1, Ehmt2, Fkbp2, Wdr83, Mageb3, Ybx1, Plxna3, Eef1akmt2, Aspm, Ahdc1, Ccng2, Eif6, Usp21, Cdo1, Hccs, Rpp21, Lztfl1, Nfkb2, Asphd1, Sidt2, Gatm,
Vgll3, Atosb, Ggnbp1, Xkr6, H2ac6, Tsg101, Sema3d, Fen1, Nr1h2, Heatr3, Nol7, Myo1h, Tpt1, Pnpla8, Tuba4a, Nop58, Zfp750, Dnajc21, Xpo1, Msl1, Drc8, Slc19a2, Atf7, Ccnyl1, Fermt2,
Tnfrsf25, Ftsj3, Pepd, Fiz1, Nek11, Gm11168, Fam131a, Dennd4b, Kmt5c, Adra1b, Irak1, Adamtsl5, Atxn7l3, Mcm4, Orc6, Lrrk1, Snrk, Hk2, Rps14, Cotl1, Chic2, Septin9, Gm6658, Gsto1, Tgfb3,
Thap11, Hyal3, Cwc27, Ccdc71, Eif2b1, Surf6, Cntrl, Sub1, Zdhhc18, Neurl4, Dennd10, Dpf1, Meis1, Wwox, Tnfaip2, Phf21a, Mss51, Psmd12, Cpne1, Mtln, Gpr137, Plcl1, Rev1, Rpl15, Prr12,
4930503L19Rik, Glcci1, Uba52, Ada, Arpin, Cnot8, Pdss2, Coro1b, Gm7008, Gatad2b, Fry, D5Ertd579e, Ephb3, Zfp619, Orc3, Map7d1, Med19, Preb, Zc2hc1c, Neb, Gsdmc, Wdr76, Nnat, Arhgap22, Nploc4,
Zfp160, Cd151, Pcif1, Uros, Gnptab, Lrrc4, Rap2a, Rbm17, Polk, Clcf1, Gm10964, Hspa9, Tmem106c, Fdx2, Cdc20, Zc3hav1l, Sfn, Hspa14, Osbpl1a, Plekhg5, Trib1, Cep126, Vma21, Ggta1, Ripor2,
Tfip11, Dot1l, Trp53bp1, Abhd11, Eif3i, Hectd4, Zmym5, Coq8b, Gm10722, Mapre3, Rogdi, Bicdl1, Bloc1s6, Mapkapk5, Zdhhc20, Aven, Wdhd1, Zbtb7c, Zbtb34, Onecut2, Plcb4, Rreb1, Blvra, Rpl24, Pdcd7,
Dcaf11, Dnah10, Ampd2, Klf7, Marchf6, Sec31b, Mxd1, Rad23a, Spata32, Klf4, Sec22c, Mettl27, Piezo2, Tef, Slc12a6, Zc3h3, Ctxn2, Wfdc10, Wsb1, Garem1, Igf2bp2, Ppp1r12c, Srrm2, Mnat1, Tacc3,
Prss57, Cyb5d2, Ppp1r9a, Srp72, Glg1, Tmcc1, Utp4, Ska3, Afap1, Strip1, Prdm10, Diaph1, Fubp1, Epc1, Ugdh, Ndel1, Usp20, Utp25, Otub2, Psma3, 4930507D05Rik, Flt3l, Cobl, Slc39a9, Zfp513,
Rundc3a, Ap1ar, Pafah1b1, Ccdc162, Foxp1, Mis12, Top3a, Icam2, Tbkbp1, Polq, Amh, Pwwp2b, Smpd3, Maml1, Msantd1, Gfod1, Dnai7, Mien1, Ndst3, Ankrd50, Pth2r, Pogz, Fem1a, Bop1, Mbnl3,
Cblc, H1f4, Stam2, Sat1, Spata1, Itgb5, Pgghg, Aif1l, Zmynd11, Rnf123, Csnk1e, Ints7, Atrip, Gbf1, Gan, Bbs10, Timm29, Kdm1a, Crls1, Bok, Parp6, Rps27, Xpnpep1, Ehd1, Mink1,
Tgfbr3l, Rnf157, Igfbp2, Hs2st1, Hemk2, Gtf2i, Cars1, Taf13, Ndufa12, Smarcc1, Jdp2, Cyren, Acot13, Slx4ip, Rexo4, Src, Nars2, Map2k3, Bricd5, Thap1, Tram1, Efemp2, Slc35b1, Grtp1, Rab6a,
Snapc5, Has2, Plxnd1, Mbd4, Arhgap12, Ttc21a, Serinc5, Dnajb4, Tab2, Rbm3, Plekho1, Immt, Taf12, Ldha, Snupn, Nolc1, Uqcrb, Rexo1, Ccdc18, Stard9, Rps6kb1, Pnrc1, Spns1, Qrich1, Gtf2e1,
Hnrnpl, Zc3h10, Abcb6, Nmnat2, Ecm1, H2-D1, Cdc14b, Snai1, Lmln, Nufip2, Lcat, Samd14, Birc6, Zfp148, Gpx1, Samd1, Wiz, Sh3bgr, Zcchc17, Atp1b3, Pithd1, Rpl35a, Zmym2, Tead2, Palld,
Cacfd1, Esrra, Zfp764l1, Dnajc19, Gtf3c3, Katnal1, Enah, Dux, Pnn, Nme9, Dnmt3a, Sucla2, Atp2c1, Nfrkb, Chrng, Lrrfip2, Ap1g1, Smarce1, Golga2, Nsun4, Mapk8, Hira, Creb1, Lin9, Slk,
Foxp4, Atg16l2, Stmn1, Sec24d, Evi5, Focad, Gdpd2, Hif1a, P4ha1, Foxj3, Slc39a5, Rcc1, Rad51c, Lyzl6, Thap12, Tmem269, Rwdd2a, Sgms2, Jmjd7, Helz, Rabgap1, Spef1, Gm28044, Tmem108, Mical3,
Ogg1, Tlk1, Tiparp, Paip2, Ivd, Ccdc62, Atn1, Cept1, Phlpp1, Ctsk, Prpf38b, Tusc2, Mark4, Efnb2, Lrba, Pitpnb, Alg9, 4930524J08Rik, St7, Ccdc57, Papss1, Armc6, Wdr35, Npr1, Scrib,
Ccdc91, Txn2, Gm21411, Pnrc2, Clint1, Becn1, Rhbdl1, Timmdc1, Grsf1, Comtd1, Pmepa1, Atrx, Tex264, Piezo1, Znfx1, St3gal3, Mtch1, Atp10b, Kctd18, Nemp1, Npm1, Abcf2, Eef1a1, Cpt1c, Dusp11,
Map4, Cimip2b, Erp29, Fmn1, Ctbp1, Hsp90aa1, Gfap, Rps10, 1700056E22Rik, Bcl3, Ino80d, Rassf8, Rnf25, Pitpnc1, Ecpas, Hcfc1, Hdac7, Tsc22d3, Slc44a4, Arhgef7, Uck2, Atraid, Ddx55, H2bc12, Rack1,
Pld2, Wdsub1, Man1c1, Tmem161a, Crip2, Zc3h6, Dmap1, Amfr, Ctsh, Kri1, Ninj2, Mrc2, Pitpna, Atrnl1, Uso1, Zfp143, Tmc4, Nr1d1, Tsc22d4, Styxl1, Gm26620, Eed, Tjp1, Plscr1, Zfp777,
Cep250, Dph6, Ppil3, Ift46, Fn3k, Islr2, Tbk1, Shox2, 2310061I04Rik, 2410002F23Rik, Sval1, Me2, Ubp1, Gtpbp6, Zmym3, Tmod4, Napa, Lims1, Gsk3b, Higd2a, Zfp428, Ddx47, Kansl3, Bmi1, Lrrc27,
Mybbp1a, Tmem42, Bbs2, Ap3s1, Klf13, Mtrr, Tcof1, Tnk2, Satl1, Adarb1, Tspan5, Bmal1, Arhgef2, Mpc2, Tuba1b, Smarcb1, Gpc1, Odad4, Nsun3, Uba1, 1700029H14Rik, Kif1b, Edrf1, Atad1, Vta1,
Klhl23, Prpf6, Rskr, Irf9, Anapc10, Git1, Gnrh1, Ercc5, Tmem161b, Recql4, Timm44, Zzz3, Bphl, Pdcd11, Baiap2, Mier2, Mob1b, Net1, Rnasek, Cox7c, Gata3, AA474408, Dnhd1, Xtbd1, Gfm2,
Get4, Atxn1, Alcam, Fbh1, Tmem109, Ppp4r1, Gcc2, Cmip, Yars1, Iqck, Ubqln4, Nit1, Slc25a11, Arl2bp, Prl7d1, Brd7, Strbp, Zfp553, Hr, Myl1, Rchy1, Cnot6l, S100a6, Smu1, Cnot3,
Pik3cd, Alpk3, Fryl, Ccdc138, Cd164, Rpl9, Nppb, Vps26b, Grik4, Stard6, Hddc2, Cdc42se2, Trim41, Phf14, Rapsn, Wars1, Asxl1, Syf2, Rbm5, Cldn15, Bcor, Bap1, Id3, Fkbp8, Zfp868,
Ssmem1, Rab11a, Plekha1, Nubp1, Trip12, Pcdh18, Pdss1, Aurkaip1, Pop4, Tenm4, Uckl1, Saxo6, Ttc14, Bhlhe41, Bag5, Taf4, Col1a1, Zbtb43, Pskh1, Ccdc17, Tubgcp4, Kmt2e, Cdkn3, Ptprj, Gm10549,
Nmd3, Slc38a11, Hyi, Ttc7, Cc2d1b, Park7, Pfn2, Emp1, Tchp, Ptges3, Noc3l, Agfg2, R3hcc1l, Matr3, Agbl5, Ube3a, Rpl22l1, Nupr2, Aptx, Picalm, Mras, Tent4b, Mcm7, Igf2bp1, Atp5pb,
Calu, Gpt2, Mrps30, Wbp2, Chd1l, Ppil4, Herc1, Gtf2h1, Diaph3, Or52m2, Nup153, Bmf, Rbm8a, Txndc11, Zbtb24, Zfp598, Phf3, Appl2, Dip2b, Gap43, Tcf12, Hmgb1, Tmem223, Psmc5, Cdk14,
Plxna2, Bag2, Tcp1, Rbm25, Sike1, Ube2fb, Mcf2l, Oser1, Sptbn1, Ppan, Trmt6, 1810062G17Rik, Syndig1l, 1700018B08Rik, Ift88, Satb2, Fbxo22, Fam53b, Tmem248, Gla, Elp4, Nras, Wdr83os, Ndufab1, Vamp2,
Dync1h1, Gm42878, Eaf2, Xpo4, Cbx5, Gapvd1, Cryzl1, Pwwp2a, P2rx5, Txndc9, Hcls1, Arhgef39, Polr2b, Ercc3, Esp34, Strada, Mro, Ccnd3, Akna, Cdk9, Psmd11, Golt1b, Rassf5, Pick1, Ube2g2,
Sgca, Sde2, Nudt9, Tmed7, Pias2, Kdm3a, Ankrd39, Acbd4, Tulp4, Mettl23, Kansl1, Ercc4, Guf1, Susd1, Rpl23a, Gnas, Cdh23, Scly, Trmu, Armc7, Cacng2, Pspc1, Hdlbp, Tiprl, Gm10762,
Rpl23, Ankib1, Inpp5k, Tsc22d1, Hlcs, Tmco1, Lrif1, Brd2, Mia2, Sptlc2, Ube3c, Man2c1, Fgd1, Slc27a2, B3gnt9, Gabpb1, Polg2, Tut4, Mfap1a, Nuak1, Fhl1, Donson, Mtdh, Tbc1d8, Acacb,
Arih1, Rmi1, Tm7sf3, Oxsr1, Rock2, Abca9, Ikbkb, Lamtor2, Kmt2a, Srcin1, Sumo2, Tex14, Orc5, Egln2, Tmprss5, Tprg1l, Rabl3, P2rx3, Ntan1, Taf15, Ythdf3, Mettl25b, Sec31a, Hsd17b7, Fxr2,
Ptpra, Hmg20b, Sdha, Macroh2a1, Mcl1, Pts, Acot7, Necap2, Kcnrg, Tssk2, Schip1, Uqcrq, Tnni1, Haus4, Myadm, Ubtd1, Arhgap28, Aco2, Trip11, Septin7, Rap1b, Fbxo39, Ncaph2, Six1, Ociad1,
Syne2, Rbbp6, Cdc73, Arhgef19, Ccl7, Tarbp2, Whrn, Gstcd, Niban2, Tyw2, Dnm2, Tmed2, Klhdc3, Smchd1, Klc2, Hyls1, Atp5f1c, Nop53, Hspa4, Spag9, Dhrs11, Gps2, Nrep, Zfp62, Cep350,
Coq9, Nkiras1, Pabir1, Hps1, Dlgap3, Inpp1, Nphp1, Zfas1, Gphn, Stag1, Tmem68, Sertad2, Zfp706, Strn4, Fuca2, Rsrc2, Zfp82, Usp11, Sgsm3, Trub2, Gorasp2, Dipk1b, Prkar2b, Eno1, Ifi211,
Mast3, Rad51d, Snrpe, Pkn1, Ralgds, Gadd45b, Pnpt1, Cep55, Rab34, Rmdn3, Ankrd40, Coq10b, Smarcd3, A730071L15Rik, Pdcd2, Cald1, Or8w1, Tor1aip2, Dusp1, Paf1, Polr3gl, Krtcap2, Bcar3, Nek2, Pcdh19,
Miip, Ufsp1, Daxx, Tafa5, Aatk, Ppm1a, Nkain2, Fance, Nr4a1, Vps45, Cpne4, Faxdc2, Dusp18, Ldlrad3, Kcnb1, Vapa, Hoxa1, Cd2bp2, Paqr4, Ift38, Srsf3, Coq3, Ptms, Tlr4, Rapgef6,
Usp5, Lrfn4, Cdv3, Ccdc83, Herpud1, Bcl2l12, Fbxl20, Mcm3ap, Fhod1, Itgb1, Slc60a2c, Zfp512b, Mrpl40, Rpl10a, Amdhd2, Rnf168, Coro7, Mrpl18, Ablim1, Brd1, Cdk6, Wdr5b, Caprin2, Dcun1d1, Gnaq,
Ptges3l, Prr14, Hk3, Dnajc28, Tbl1x, Tpx2, Gm10735, Col26a1, Ap4b1, Eif4enif1, Rnf227, Nup160, Oxsm, Slc5a3, Pacsin3, Fastkd1, Zbtb37, Mapk7, Golim4, Chuk, Prn, Peli1, Farsb, Mepce, Tmem39a,
Mocs1, Trdmt1, Asic3, Mroh1, Synm, Tlk2, Cdca2, Midn, Tmem120b, Pin1, Snx18, Cnnm3, Sh3glb2, Opa1, Setx, Dnajc10, Vcpkmt, Lgals8, Cdc27, Ankrd68, Ets2, Hsd17b14, Spink10, Dctn6, Scmh1,
Rabl6, Tpcn1, Elp1, Relt, Psen1, Dgkd, Nkain3, Disp2, Rrm2, Rpl34, Eftud2, Reep2, Col20a1, Ganc, Bhlhe40, B9d1, Arhgap45, Sms, H2bc4, Mvb12b, Igfbp3, Nvl, Uqcc5, Ndufb5, Morn2,
Anapc4, Dyrk1b, Rbks, Nckipsd, Abhd16a, Pcyt2, Tmem164, Dnajc11, Ttll4, Cmpk1, Prdx1, Mylpf, 4930519P11Rik, Galr3, Ddah2, Invs, Sf3b1, Rnf151, Sema4b, Ptpn6, Myh7b, Ptpru, Usp31, Timm13, Oc90,
Alkbh1, Ccdc77, Atat1, Sh2b2, Bbs1, Mtmr2, Vangl1, Fyn, Ap5s1, Syce1l, Yju2b, Slc35a4, Fastkd2, Impdh1, Sgms1, Ap5b1, Mindy3, Carm1, Vps8, Obsl1, Trim39, Rpl18, Psmb10, Poldip3, Tmem175,
Rbsn, Trmt1, Ssbp4, Dusp14, Akirin1, Tgif2, Lingo1, Rdh13, Tars2, Hdgf, Paxx, Arfgef1, Tspo2, Lck, Cep63, Cycs, Mapk6, Isy1, Mest, Marchf7, Jmjd1c, Gm26965, Phtf1, Samsn1, Slc7a1,
Dock7, Il4i1, Mtbp, Prkdc, Mbtd1, Babam2, Zfyve16, Hoxa7, Srebf1, Cramp1, Srsf2, Cpne9, Tmem198b, Chd4, Osbpl9, Cspg5, Zfp354b, Or4c10, Gale, Apob, Mapkbp1, 1700010I14Rik, Lig3, Hspa5, Llph,
Bud13, Psmg1, Gm20517, Rbm4, Safb, Fgd3, Slc25a51, Asph, Zc3h4, Gm10306, Lsp1, Cenpk, Ttc32, Pgap2, Usp32, Mbd2, Rab13, Atp1b1, Bcl6, Klf10, Tsc22d2, Ndufs3, Zfhx4, Ttc23, Nfib,
Arpp21, Lonp1, Csk, Mtch2, Ca9, Slc24a5, Cdc123, Dnaja2, Gamt, Mff, Prmt7, Ebag9, Dnm1, Zfp346, Vars2, Slc4a2, Dis3l, Tcea1, Ccdc137, Zfp367, Clcn2, Wdr89, Snx5, Myl12b, Aars1,
Trnt1, Sez6, Cdk4, Ovca2, Sars2, Trp53inp1, Hoxa10, Syncrip, Rgl2, Gdi1, Nfkbil1, Irf1, Bid, Pdcd2l, Pbx1, Prrt2, Gtf2a2, Scarb2, Ccp110, Abca4, Gm17617, Npnt, Csnk1d, Zfp639, Smim41,
Mrpl51, Magi2, Rbbp8, Zdhhc24, Ddr1, Prkaca, Spg7, Zbtb7b, Pcca, Bbc3, Faap100, Zfp703, Rptor, Ormdl2, Tmem38a, Slc25a5, Dazap1, Lpar1, Kdm4a, H2bc21, Mrpl32, Fam13b, Manbal, Slc60a2b, Eif4g1,
Nup50, Prkar2a, Kansl2, Pcmt1, Wnt7a, Tnip2, Faap20, Smad7, Tomm5, Zfp414, Myo19, Erh, Polr2m, Mov10, Odr4, Adam19, Ing3, Ryr3, Prdx5, Limk2, Snrnp200, Tmem131l, Meaf6, Hdac10, 2310022A10Rik,
Ep300, Zcchc9, Pnisr, Arf6, Atp6v1g2, Mmp23, Rpl27, Dhps, Hnrnph3, Stx2, Stt3a, Cd68, Septin2, Ppm1d, Ccdc39, Pank2, Aasdh, Ring1, Qser1, Pgd, Ctnnal1, Nf1, Nudt1, Dpy19l4, H2ac11,
Lrrc66, Ddx46, Slc5a5, Ep400, Ints12, Xrn2, Clptm1l, Hirip3, Vps50, Traj7, F11r, Lamp2, Ipo4, Arl9, Uqcc4, Mdga1, Mtcp1, Abcf1, Apol7a, Pbrm1, Peds1, Pepf, Drc10, Bcs1l, Fam50a,
Akap7, Snapin, Ice1, Katnbl1, Sema6a, Xrcc3, Eif2a, Sh2d6, Afdn, Atp6v0e, Mtor, Pdcd6ip, Ermp1, Il34, Sra1, Iqcg, Tas1r3, Rasa1, Saysd1, Rhbdd3, Slc30a9, Yipf6, Kpna2, Areg, Cdk12,
Synj1, Rmnd1, Slc15a3, Fam193a, Acox1, Slc25a19, Tceal9, Cldn12, Gm49486, Dnajb14, Npff, Akr1b1, Flcn, Stk36, Mrpl47, Clip1, Agrn, Ankrd2, Hmgn1, Ranbp9, Nle1, Samd4, Cdkn1a, Ttc24, Specc1l,
Polr3b, Mtmr14, Gmppb, Syce2, Nr2c1, Rbpj, Vps18, Rpl7, Mttp, Zc3h7a, Mical1, Ccdc74a, Phkg1, Alkal1, Rcor3, Rbm39, Cnih1, Crtc2, Cep57, Exoc2, Prkag3, Dab2, Map4k5, Ikbip, Def6,
Arl14ep, Nol10, Yipf3, Adprm, Actl6a, Prpf40b, Ttc27, Atl1, Angel1, Eif2b3, Kansl1l, Rnf207, Sp3, Ccar1, Fuz, Lhfpl7, Trim24, H13, Evi5l, Slc22a4, Rph3a, Tbr1, Jmjd8, Atad3a, Pdia3,
Slc25a29, Ilk, Cbarp, Ubc, Vps54, Akap8, Lrrc4c, Rusc1, Slc15a4, Phf11c, Scrt1, Atp2b1, Soat2, Bcl2l11, Ccnl1, Spag7, Tmem140, Rnf103, Stimate, Anxa11, Prkab1, Kif20a, H2ac7, Serpinb9, Tpi1,
Cipc, Zpr1, Fbxw10, Son, Lzts2, Nop16, Dcaf13, Cln3, Fkbp15, Mettl8, Hdac4, Trex1, Kdg4, Cirbp, Nicn1, Sf3b4, Pbx3, Zfp707, H2ac23, D2hgdh, Hypk, Anp32e, Mtmr11, Serinc4, Jun,
Chpf2, Crbn, Anapc11, Lats2, Mknk2, Trp53bp2, Tpp2, Polr1c, Ppig, Aftph, Mapk1ip1l, Skil, Slc35h1, Tigd3, Cep131, Tsr1, Hnrnpr, Gpr155, Lancl2, Gak, Zscan2, Fam76a, Gnb4, Tasp1, Dhx58,
Zkscan8, Filip1, Praf2, Brd8dc, Sgf29, R3hdm2, Golgb1, Nrbp1, Slc26a2, Nudt17, Cct6b, B430203G13Rik, Csde1, Phrf1, Lypla1, Pagr1a, Mef2a, Mmadhc, Nudt5, Arpc1b, Pex16, Txndc5, Zfp568, Asgr1, Yipf2,
Sez6l2, Inip, Gm42957, Derl3, Kat14, Dapk3, Ptk2, Sfswap, Gls, Paip1, Tmem202, Pdf, Agpat1, Nfic, Coa8, Hamp, Apc2, Ccdc134, Plpp1, Mrpl14, Cdh24, Ssbp1, Sirpa, Tsr3, Ostc,
A930002H24Rik, Rb1, Dlg1, Eps8, Pdrg1, Trmt2a, Lrp1, Mtx1, Popdc3, Cd164l2, Rad51, Cflar, Gpi1, Men1, Kctd20, Cdc42bpg, Ciao3, Neil1, Sergef, Cox7a2, A930004D18Rik, Mycbp2, Gmnn, Abcg2, Csnk1g1,
Azin1, Catip, Fosl2, Zfp825, Slc39a6, Kat8, Tfrc, Rsl1d1, Zfp90, Srpk2, Traj5, Irf3, Vasp, Mxi1, Phf20, Pecam1, Lipg, Hilpda, Abca7, Tmem230, Tatdn1, B4galnt1, Pibf1, Eif3d, Slc25a16,
Ccin, Ddx27, Dhx16, Ddx20, Med22, Pnkp, Fnbp4, Ngly1, Ccdc34, Rpl13, Trim35, Mcmbp, Cct5
